GO term: astral microtubule
Species: Homo sapiens
Database: Gene Ontology annotations
Description: Any of the spindle microtubules that radiate in all directions from the spindle poles and are thought to contribute to the forces that separate the poles and position them in relation to the rest of the cell.
Identifier: GO:0000235
Parent terms: is a spindle microtubule; is a cytoplasmic microtubule; part of aster
Child terms with annotated genes: mitotic spindle astral microtubule (8)
Aspect: cellular component
Evidence codes: IBA biological aspect of ancestor; IDA direct assay; IEA electronic annotation

Genes annotated directly (4):
- FAM161A (FAM161 centrosomal protein A): located in, IDA PMID:22791751
- KIF18B (kinesin family member 18B): located in, IDA PMID:21820309
- MAP9 (microtubule associated protein 9): is active in, IBA | located in, IDA (existence overlaps mitotic prometaphase; existence overlaps metaphase) PMID:16049101; IEA
- PAFAH1B1 (platelet activating factor acetylhydrolase 1b regulatory subunit 1): located in, IDA PMID:11940666

Further genes annotated to more specific terms (7):
MAPRE3 MISP MAPRE1 KIF18A CCSAP NUMA1 DYNLT3
